CAROTID INTIMA MEDIA THICKNESS (MAXIMUM)
Homo sapiens, Enrichr library GWAS Catalog 2025

Set type: genes mapped to variants associated with a trait
Resource: https://www.ebi.ac.uk/gwas

Genes (11):
RELB, CLPTM1, TOMM40, BCAM, SLC6A5, APOC4, APOC1, PRMT3, APOE, APOC2, NECTIN2
